# Glutamine

Organism: Homo sapiens
Source: Enrichr library Metabolomics Workbench Metabolites 2022
Set type: enzymes and proteins linked to a metabolite
Resource: https://www.metabolomicsworkbench.org/

Genes (12):
CAD CTPS1 CTPS2 GFPT1 GFPT2 GLS GLS2 GLUL GMPS NADSYN1 PFAS PPAT
